# Dent disease

Organism: Homo sapiens
Source: Rat Genome Database disease ontology annotations
Evidence codes: EXP inferred from experiment; IAGP association of genotype and phenotype; ISS sequence or structural similarity

A renal tubular transport disease that is characterized by tubular proteinuria, hypercalciuria, calcium nephrolithiasis, nephrocalcinosis and chronic kidney failure.

Genes annotated directly (2):
- CLCN5 (Cl-/H+ antiporter 5): EXP from CTD PMID:10561751; IAGP from ClinVar; IAGP from ClinVar PMID:10906159; 3 more
- OCRL (OCRL inositol polyphosphate-5-phosphatase): IAGP from ClinVar; IAGP from ClinVar PMID:15108291; IAGP from ClinVar PMID:21031565

Further genes annotated to more specific terms (1):
INPP5B

Identifier: DOID:0050699
Synonyms: Dent's disease; X-linked hypercalciuric nephrocalcinosis
Parent terms: is a X-linked recessive disease; is a renal tubular transport disease; is a nephrolithiasis
Child terms with annotated genes: Dent disease 1 (1); Dent disease 2 (2); low molecular weight proteinuria with hypercalciuric nephrocalcinosis (1)
